Organism: Homo sapiens
Source: GTRD 20.06 (part 4 of 6)
Method: at least one ChIP-seq meta-cluster of the factor in the promoter, -1000 to +100 bp from the transcription start site

Bound genes, continued:
TMEM70, ENSG00000260350, ENSG00000250678, RNF19A, GABRA4, FIGNL2-DT, MIF4GD-DT, LINC00601, FERRY3, LEMD1, ENSG00000228791, ABHD14B, LCORL, ZNF585B, C6orf132, LOC93429, SECTM1, RNF32-DT, INSIG1-DT, EDF1, HSPA6, EPS15L1, VTRNA1-2, IGF2R, PADI2,
DQX1, APOBEC3D, PON3, CRB3, NACAD, SEC24C, FBXO6, SMO, GTF3C2, HS3ST5, SPIRE2, FAF2, DMAC2L, ENSG00000261575, RBBP7, TC2N, ALDH9A1, ENSG00000267352, CTSF, BCAT1, RIPK2, SYCE3, CENPM, ENSG00000216378, ELAC1,
CERS2, AC090948.2, DNASE1L1, PPP1R9A, PRDX1, NR2F1-AS1, EIF5A2, VIP, ENSG00000265818, BNIP2, SLC37A2, TMCO4, ZSWIM1, APOO, PEX11G, MIMT1, ZNF431, AC126763.1, EZR, ENSG00000259657, ABTB3, ENSG00000275630, AC002128.2, ZNF596, MIR3611,
WNT5A-AS1, ACADM, ZNF708, ENSG00000249661, CD101-AS1, HEPH, IFT25, TNFRSF1A, NDUFA8, LOC105377155, TMF1, H2BC7, MTSS1, AC006449.6, RGS20, LINC02210-CRHR1, ENSG00000215878, ENSG00000279140, MYO3B-AS1, ZNF319, TFIP11-DT, TIMM8A, ANKRD11, PPP1CC, SERPINA11,
ENSG00000252139, ENSG00000170919, SERPINA1, MIEF2, LINC01816, KCTD14, TEDC1, COPS5, YDJC, LIN28B, CYCS, RNH1, MNAT1, HDAC4, IRAG1, RNPEP, SNX21, TLCD4-RWDD3, SLC2A9, ENSG00000272677, MSLNL, ENSG00000227014, TF, PLA2G4C, NUP58,
TMEM18, LINC02889, EXOC8, CD58, TOR1AIP2, PSMD8, NOTCH1, GCC2-AS1, AC138512.1, PRDM10, SEPTIN4-AS1, ALDH1A2, AC108134.2, ENSG00000268173, NMRK1, HECW2, TLR5, ENSG00000206120, ENSG00000255254, PGAM1, SYNCRIP, ENSG00000278144, DLL1, ENSG00000243024, GPR180,
USP8, UBE2L5, CYTH2, MAPK8IP1, ENSG00000246560, JADE3, AMDHD1, LINC01537, SLC38A6, RNASE4, EIF4G1, CPTP, FAM86DP, GPANK1, MAP2K5-DT, ZNF79, SEC31B, ANP32B, GULP1, TMEM147-AS1, AC008572.1, SAMD3, VNN3P, TTC12-DT, ENSG00000236200,
SCIRT, RAB42, COPS8-DT, TMX4, RMRP, IMPA1, LINC01116, AHSA2P, ENSG00000272741, ZNF283, IL11RA, PTPN5, ENSG00000105889, ZNF592, BTBD10, ENSG00000267278, LAMA3, SLC35A2, DLG5, HMG20B, HPS5, ENSG00000279221, PRCP, DLG1, CDNF,
ATG101, FAM225A, NAP1L1, LEMD1-DT, RANBP10, ENSG00000213594, LOC105370103, G6PD, AL445685.1, GLS, PTGDR2, PRUNE2, TBXAS1, TAF4B, ENSG00000241889, AC015795.1, ENSG00000235354, CNTD1, ZNF224, INTS15, EVI5L, PHF14, MYNN, PIK3R5, MEX3D,
POLB, STK38L, SPDL1, RBL2, RASEF, SENP8, MYLIP, PALM2, MSRA, TGILR, BMP4, DLST, ENSG00000251670, KITLG, ENSG00000258463, AC027237.4, ST6GALNAC4P1, ELANE, HNRNPH2, SNAP25-AS1, TRPV2, FDX2, SMG9, EGR2, NDFIP2,
MGST3, KRTAP3-1, PTPN21, VLDLR, FNDC3B, NUP98, PPID, ZNF818P, ZNF426, MIR548AW, SRD5A3-AS1, RUNDC3B, SH3BGR, ENSG00000250222, RBP1, TTC7A, RTN4, RNY4P10, TBL1XR1, SFXN3, NEIL3, Z93930.2, ENSG00000269014, ENSG00000255330, BPNT1,
ENSG00000239332, AC093503.1, RNU6-993P, SLC25A32, CEP112, AL627171.1, TRPC7, PLXNB2, NET1, EPC2, ENSG00000166272, FBXO21, TXNIP, CCNF, NUDT21, TMEM263, MIR4317, TFEB, MIR4665, AC108142.1, SLC16A13, CDK11A, CARS2, AL365436.2, TUSC2,
ENSG00000283224, SEPTIN11, ANXA3, LRRD1, TMEM30A-DT, GALNT7-DT, RAD23B, PRELID2, CMTM4, NUP133, ENSG00000272162, MIR7850, AGK-DT, FAM120A, RAVER2, PEG10, TSC2, LCA5, MALT1-AS1, ERV3-1, HAR1B, PCLO, CRIPT, CHAC1, COX5A,
ELK3, CIB2, SLC2A11, FOXN2, KLF13, WDR11-DT, TEN1-CDK3, ERI2, IRF2, AC127522.1, TMUB2, PNPLA6, PRORSD1P, RPL23AP21, EEF2K, DYNC2I1, XIAP, SIRPA, MGC16275, AP001107.3, TPGS2, SEC23A, ENSG00000220804, SSR2, DEDD,
AC004839.2, PLEKHH3, POLA2, TOMM34, FAM187A, AC092720.1, IMPA2, TMEM201, WWC1, LOC105372253, SNORA16A, TCEA1, MSH5, MYO1C, EBNA1BP2, ZMYND11, EIF2B5, RPS6KB1, UQCRC2, AL135746.1, NCK1-DT, SMG1P1, ZNF48, ENSG00000242242, KARS1,
CUL7, PDCD6, DAB2, CYP4F3, KIFC1, LINC02008, UBAP1, KBTBD7, AAMDC, SPAG16, STUB1-DT, MRE11, CCDC86, GSN, ENSG00000197099, CXCL6, PTBP1, DIDO1, AL353803.4, UBIAD1, PAOX, GNAS, CCNL2, CKB, LSM12,
TMBIM4, DOT1L-AS1, TNFRSF10C, UTS2B, LIFR-AS1, TRIM65, IL15, RBP4, AMN, DNAH7, VPS13B, ENSG00000230201, SLC6A9, MBL1P, TOP2B, C1orf122, MICAL1, RAD51B, SYCP2L, NDRG1, EOGT, G6PC3, DUS4L, LOC105376060, FANCE,
GPBP1, TBX10, RNF141, CRY1, CCDC6, GOLPH3L, Z98884.1, PLEKHA8, ENSG00000239911, HMBOX1, CTSC, TRIM14, AC009403.2, TSLIG3B, LOC283299, MPZL1, CCDC171, HTR1B, GALNT18, YPEL1, ENSG00000111850, C6orf120, PDE4D-AS1, MRPL16, ASAP2,
TRA2A, OSGIN2, TIAL1, SLC15A4, FBXO7, LINC00910, RNF4, REXO1, ENSG00000223799, HADHA, RN7SL774P, GRAMD1C, CDH7, SPG21, ENSG00000273217, ENSG00000279708, TNPO3, RBM22, OTUB2, LIPT1, CHMP7, EVL, EPB41L4B, PAX8, SSU72,
ZBTB21, FIBCD1, AC016700.3, ZBTB45, ENSG00000213355, AL512604.3, EIF4B, EAF2, ENSG00000240875, BRPF3, RPS2P6, LINC00687, LOC105369147, TMEFF2, NORAD, RNA5SP362, LINC02028, LINC01635, ENSG00000239899, GSTM3, TRADD, LRRC46, RDUR, GTF2F2, MAP1LC3A,
ENSG00000254363, FOS, LINC02518, HTRA1, ZNF316, LINC01970, TIMP2, ZNF106, REXO5, NUDCD2, CDH6, HNRNPAB, MBD6, ZNF70, YJU2, RAP1GDS1, P4HA3, TMEM167B, HTATIP2, ENSG00000230952, AC020978.4, RIOX1, CDS2, ZNF462, NEMP2,
MLX, AC073263.2, ABHD8, LOXL3, TMEM74B, ATF7-NPFF, CEP104, CDK17, FUCA2, BZW2, TMUB1, DPP4, ZNF721, RNU2-10P, ARFGAP1, CALM3, POLD4, TRIM3, MIR3180-5, AHNAK2, LITAF, AC092295.1, RAB11FIP2, ZNRF3-AS1, PCIF1,
LAMP1, STAP2, LGMN, NEU3, CCDC78, AKT2, PHF5A, SENP1, MRPL55, SH3RF1, PCNX1, UQCRH, CSF1, CTSL, NSUN6, ADGRL1-AS1, ELMOD2, PUM3, INTS9, CCDC110, AC016831.1, LMLN, ANKS1A, PROSER3, ACADSB,
ITGA7, AC090607.5, SCLY, CCDC39-AS1, NLGN2, STK16, MIR1915HG, PLS1, MAPK1IP1L, CYB561D1, ZNF582-DT, RPS6KA1, EIF4A1, ENSG00000228816, CIB4, ZCRB1, IPO5, VAPB, MIR3928, MT-TP, PCMTD2, AC084781.2, RWDD1, RPS16, ZBTB25,
TIMP1, TMEM63A, ENSG00000274086, PICART1, ZNF536, FKBP14, ARHGEF39, BCL11A, PAPPA, SYT4, AMPD3, ENSG00000145391, RABGAP1L-DT, CHURC1, ATXN7L3B, POLR3G, ACVR1B, LOC389199, KRR1, SMG5, ZC3HAV1, ANXA9, ADSS1, AHCTF1, HYAL3,
NR2F6, BTK, RCAN1, ATL1, CSPG5, CYFIP1, INTS3, TRPC3, ENSG00000130703, PEX5L, ENSG00000279040, PHKG2, ENSG00000273046, AL359711.2, TMEM69, COX10, SAYSD1, ENSG00000251298, CERCAM, STK32A, ENSG00000264545, TCERG1, SPATA2, ZP1, ZNF558,
ENSG00000271714, CEBPD, AL138831.2, PRPF31, RN7SKP193, MYO10, CASZ1, FAABTP, AL161938.1, SRCAP-AS1, ETV4, CDC42SE1, HYKK, PITX2, TUBA8, SPRED1, ZGPAT, PCDHGA5, GAB1, ZNF446, TRIB1, TXNDC9, CFAP53, INHBE, MIDEAS,
GALT, ENSG00000235316, RNASEH1-DT, RESF1, CHODL, AL355112.1, ANKZF1, CLDN4, PRDM11, KATNAL2, RAB31, METTL5, NARS2, RCL1, LRRK1, ZNF268, TSTD2, RTF2, WDR44, MIIP, GPAA1, SNORD95, KLHL41, FBXO42, GON4L,
FEN1, RGL3, INPP5D, AC005908.2, CDK9, PABPN1, ENSG00000267360, ENSG00000278863, RTRAF, TBC1D1, ENSG00000260156, ENSG00000227482, MRNIP-DT, FPR1, AL035420.3, PLEKHM2, TRIM37, TJP3, TIMP3, MICU3, NQO1-DT, ADAMTS9, LRATD1, AC073389.1, NINJ2-AS1,
MSI2, SLC25A43, C2orf76, ROGDI, ESPN, RAD1, DGCR8, ENSG00000213204, C2orf69, FAM174A, ZNF221, ADSL, NRDE2, TEPSIN, FBLN1, ABCD1, AL359710.1, LINC01108, DNM1L, DAGLB, MPP2, ZNF236, MOCS1, LOC124900476, LRRFIP1,
CDKL2, ISG20, ENSG00000232736, NLE1, INTS6, MIR155HG, ENSG00000235924, ENSG00000253541, ZBTB46, ENSG00000274884, PPM1K-DT, SIAH2, STYX, ALOXE3, PYGO1, FAM225B, MAGIX, GLB1, OLFML3, DENND6B, DHX9, AC079949.1, SLC35B4, PPIL3, MT2A,
FCHSD1, KDM3B, HMGN2, ENSG00000224277, AC012358.3, NBPF14, KCNH5, RNU1-1, MBTPS1, ENSG00000276302, HOXA7, ATPSCKMT, UPF2, ADPRM, KLC2, CDH2, ADGRB2, CTR9, AC092944.1, SKIC8, PPEF1, ENSG00000248955, LOC105374974, ENSG00000270591, FAM111B,
MRPL46, ZC3H4, TENM3, AKNAD1, NDRG3, SIGIRR, LOC105371083, SLC29A2, HOMEZ, NOP58, REXO4, BTBD19, H1-1, ENSG00000272172, PRKACA, MYO1F, GPD1L, ENSG00000226954, UCK1, ENSG00000227540, PWP1, ZNF692-DT, ABTB2, ARL6IP6, PACRG,
MRS2, SMARCE1, CPSF4, ENSG00000248275, PRECSIT, NEURL1, DICER1, MMS19, CCDC174, PHYH, PBX1, MPPED2, MAT2B, EXOC2, RHOBTB1, KDM4D, EXOC1L, SORBS1, L3MBTL3, AC007563.2, MIGA1, KBTBD4, AC126177.3, GLTPD2, NOAZFP,
AC002456.1, ZNF444, ANKRD17, AC011445.2, SPART, XRN2, ZNF394, BCL2L2, RBM12B-DT, CCDC9, SNORD101, RAB28, ZFAND4, ITM2C, NKPD1, AL160408.4, DYNC2H1, AZGP1P2, ZNF302, KRT18, SLC25A28, GIRGL, LOC105369728, CCSER2, SOD2,
MXI1, ENSG00000245281, ERCC1, PTP4A1, UXS1, ALG10, CNN1, ENSG00000173366, TANGO6, CABCOCO1, OTULIN, TRBJ2-4, PML, NHSL1, RNU6-1301P, KDELR1, OGFOD3, ENTPD6, MIR4309, ANKS4B, PTPN9, NT5DC3, METTL14, CHMP4C, COPS2,
INO80, ENSG00000273249, SLC4A7, CD99P1, CCDC92, AKR1A1, DACT3-AS1, TNC, ENSG00000258704, AP001437.1, MYL11, TBC1D31, RAB5A, SNORD27, NCKAP5L, OVOL2, GNA15-DT, ABHD11, ENSG00000259784, FGFR3, MIR34C, FAM86C1P, AC135050.4, MICOS10-DT, BICDL1,
ENSG00000230530, KIF4A, SLC51B, ENSG00000275613, INSIG1, SRA1, UVSSA, AC139530.1, PCM1, ATF2, ARRDC3, GTF2H1, TBC1D10A, LINC00862, ARK2N, ACTN1, BPIFB1, FECH, KCTD13, ENSG00000230310, ENSG00000260657, S1PR3, RNF139, RPGRIP1L, ENSG00000267852,
ENSG00000273106, VESTAR, H3C6, RNF19B, NKTR, AC004771.4, PPP1R3E, JMJD7, PDIK1L, DVL3, NDUFA1, PITPNA, MORC3, SAXO1, THSD4, ARID5B, ENSG00000156273, LOC101927993, INPP5B, AC008406.3, CNTNAP2, LRSAM1, PYM1, SYNJ2, UBFD1,
ACVR1C, PRKCH, MINAR1, GABARAPL1, MIR4425, SYT11, SKOR1-AS1, TRIM36, MIR298, LHX4, RTKN, CAPS, CCDC38, RGS14, MGME1, NAA80, TMEM216, TMEM143, SNX14, TIA1, ECSIT, ZBTB2, CSTF2T, RDH14, SENP7,
SNHG16, KRT18P34, TMEM187, ATXN2L, DNPEP, SENP5, ENSG00000277986, OSTM1, POLR1H, PRKDC, CT70, AC026191.1, NCK2, ENSG00000226767, ATXN1L, SNORD2, ADGRB3, ENSG00000186854, RGS16, PARD3, CA8, COL19A1, RNF227, ATMIN, ABL2,
DZANK1, ENSG00000240429, MIR4492, RNF121, ZNF354A, POLE4, RNA5SP397, TRMT5, AL450992.1, AC092171.4, OSBPL11, EVX1-AS, CD9, HMGB3P22, TRMT6, STAM-DT, LINC02818, ZSWIM3, LHFPL2, ENSG00000249494, GRHL2, NAA60, RN7SL653P, KLB, GMPS,
FAM185A, H2BC5, AP001267.1, CTNNBIP1, ENPP2, DGLUCY, SSBP3P5, C5orf34, RFFL, SYNE1, TUT7, FAM193A, SPACA6, Y_RNA, H2BC17, PDXDC1, RPL26L1-AS1, COA5, SETBP1, TOP3B, SPRING1, VPS53, ENSG00000228667, CABIN1, MTCL2,
MIR6781, NUDT3, ENSG00000249846, LAIR1, ENSG00000275559, ENSG00000270435, NR3C1, UBN1, GCNT1, AADACP1, MED13, PPP3R1, ENSG00000267334, SRCIN1, LRP11, ENSG00000261431, ENSG00000279283, ENSG00000231909, ARF6, DCTPP1, CLK3, CLCN7, ABCG4, MAP7D1, ACOX2,
LOC105373418, TTYH3, ENSG00000256925, ATG4D, WDR59, WNT5B, PRSS12, ERCC4, ENSG00000239445, SREBF1, NRF1, RABGGTA, TMEM109, FBXL15, MMP1, ASCC2, LINC02481, ENSG00000219993, TPD52L2, UBTD1, MLLT1, GBF1, SEPTIN2, CNGA4, TMEM123-DT,
ENSG00000279048, RPL7AP82, ENSG00000280186, VMA21, BRMS1, EMX2OS, EAF1, BOP1, FOXP4-AS1, RAP2C, LSM1, ENSG00000255585, SPSB1, KRT8P36, EFCAB14, TRIM46, ENSG00000249085, PKHD1L1, ELP6, SLC6A12, ZNF341-AS1, FOXA1, SCAP, REEP6, AL360012.1,
KIAA1958, DLAT, PCBP1-AS1, BCL2, HNF4A-AS1, MIR193BHG, LTAP1, LINC02098, NCBP1, AC007728.3, ZNHIT6, SMAD1, TAF5L, IK, NABP1, CASP9, B9D2, RBFOX2, EPHX1, THOC6, HK1, DNASE1L2, ENSG00000226644, SMARCAD1-DT, B4GALNT1,
KCTD20, GFUS, CD72, APOC2, ZNF594, DOT1L, YTHDF2, PKP4-AS1, TP53TG1, PSMC2, NT5M, NOTUM, MST1, SLC29A1, ZNF501, BHLHE41, LTV1, TYW1, PPP1R35, IGFBP1, GPAT3, CNST, SLC35D2, AC008403.3, ENSG00000231584,
PRKG1, EIF3L, HCCS, JDP2, ENSG00000258728, ENSG00000232185, DDX11L5, ENSG00000251604, CCN2, ENSG00000227036, TBX3, MUC12-AS1, MPND, ENSG00000272762, MIR942, PHF6, AC009269.5, AP000640.1, ENSG00000261071, GPR137C, KTN1-AS1, CRTAP, ZNF483, POC5, SLC8A2,
TMEM14C, NCDN, C3, LTN1, B4GAT1, CFAP300, PLA2G6, ZNF277-AS1, TSC22D1, URI1, LOC115308161, UHRF2, NUSAP1, LOC400347, RELA, RASSF8-AS1, TRHDE, MYLK, CASTOR1, ENSG00000259132, PIGG, ZSWIM8, RHOT1, DSEL-AS1, TAP2,
SLC2A9-AS1, RPS13, TCTN1, FAM86C2P, ENSG00000268107, CYB561, SCAMP1, NAXE, LMBRD1, YJU2B, MT-TK, CAMKV, PITX3, SHLD1, ELAC2, RBM15-AS1, AC008734.2, B3GAT3, ENSG00000249898, SDF2L1, MIR4435-2, ENSG00000223797, EPS8L3, TBP, AARD,
WDTC1, DHFR, ENSG00000259738, RNF126, CDO1, CTU2, ZC3H7A, STX16-NPEPL1, AC009133.2, AC098614.1, EIF4EBP3, TMCC2, ADAMTSL5, DAP-DT, PCNT, PIGP, CYP4A11, LINC02139, HIC1, USP48, MIRLET7I, GLUD1P3, METTL18, PSKH1, ZNF747-DT,
RSBN1L, FBRS, CYP4F11, FKBP10, TRCR1, RASSF7, TRAPPC13, GRAMD1A, ENSG00000256377, MSX2, KLHL42, VWC2L, DRAM1, KXD1, ENSG00000279673, MARK2, C11orf71, ENSG00000269403, SNAI3, AHCY, RIPK1, STIMATE, ZBED11, NOA1, KRTAP2-3,
ENSG00000254791, SFTA2, ENSG00000260018, FBXW4, DRAM2, SYN3, ACYP2, SPATA33, BSX, COXFA4L3, ENSG00000169093, STK17B, RNU6-821P, CSNK1D, KLHDC4, GBA1, DROSHA, IL1RAP, PRKCH-AS1, USP24, ACOT9, CUL4A, ENSG00000248503, FLT3LG, FTO,
FNDC4, GTF2H5, USP34, PKMYT1, RNF34, ENSG00000224505, MTA3, ENSG00000239523, MIR4708, FKRP, ARPC5L, PELI3, ENSG00000270069, ENSG00000264668, RELT, EVPL, LSM14A, EIF1AX, RPL13, TMEM223, MIR583HG, LOC105371240, ENSG00000270993, SNX30, MRPL49,
B3GLCT, MAPK13, TXNL4A, EEFSEC, ENSG00000277553, SRRM2, GMDS-DT, CEROX1, SETD9, KRT7-AS, SNX13, RPS15P2, MTCH1, HACD1, TSPYL2, OTUD4, BMAL1, RNU6-92P, SLC68A1, FRK, RIF1, AKR7A2, RPL32P3, AC113398.2, CCNG2,
AGAP1-IT1, ENSG00000258569, RECQL5, PDF, HDAC11, GLTC1, GSTCD, PXYLP1, AFG2B, AC124067.1, NUBP1, TAF1B, ITGB3BP, AP2M1, GFPT1, ITGAE, AL645941.3, C1orf216, BBX, CCN3, MZT2B, HSPA2, AC027763.2, GDPD5, ZNF226,
CCDC91, RABGEF1, LINC00301, HS3ST3A1, CUL9, NEMF, THBS4, ENSG00000263063, ENSG00000274798, SNRPD3, CDKN2D, ENSG00000256292, ENSG00000273432, ATP6AP2, AL163953.1, MATN1-AS1, ZNF569, CEBPZ, GOLGA1, ENSG00000224334, KCNIP3, ENSG00000229666, FERMT1, AP3D1, AL355490.2,
DAZAP2, ZBTB48, ZNF609, MED15, PPAT, ERAP2, ZNF266, GPR155, NDUFC1, ADAM32, SDHB, FLAD1, SDF4, SYT2, NISCH, ENSG00000226819, ENGASE, CHFR, ELOVL3, AL023803.3, ARRDC1, MYB, RSRC1, MT-TH, TGFB1I1,
RFC4, ILRUN-AS1, MED29, SCD5, TIMM22, BARD1, ZNF839, UBE2E2, ACTR6, TTC13, GRB7, CCT2, STIM2-AS1, AC027644.3, LINC02614, ENSG00000269961, LINC00869, ARFIP2, GID4, RBM12B, NR1D2, ADRM1, ZFTA, RTKN2, UBE2C,
ENSG00000262660, OSM, ENSG00000279306, BACE1, AC147067.1, MBD5, HAND2-AS1, MIGA2, MAPK8IP3, ENSG00000259788, PRMT2IP, PNRC1-DT, RBPJL, UPF3A, SRPX2, CFAP65-AS1, AC104564.2, LY6G5C, BCO1, TFB2M, ENSG00000279446, HAUS7, ZFP91, IDUA, SLC2A4RG,
TMEM177, BAD, PSMD7-DT, ENSG00000266304, EGLN2, LOC105371006, SNAI1, ILK, TOMM20L, ENSG00000265758, ICMT, DAPK2, HOMER2, CLASP1, LINC01910, CSGALNACT2-DT, POU2F3, HOXA11-AS, ANKRD37, PIGO-AS1, ASNSD1, SLC41A1, CMTM7, DIS3, RAPGEF4,
USP30, VSNL1, SUPV3L1, LRRC40, NAF1, PFN1, ESR2, AC100791.1, CCDC14, CUEDC2, CAP2, EFNA4-EFNA3, DIP2B, RMI1, CNDP2, ELMOD3, MARCHF6, NDUFAF3, SLC35E3, ETNK1, POLR1F, EIF2AK4, AKR1B10, ZFYVE27, ZNF713,
BFAR, ALG5, CCDC3, BRME1, CREB5, AF213884.3, RFNG, SIX2, LOC124905119, LOC100996437, HSPA14, SSR1, LOXL1, FLJ13224, DCBLD2, EGFL7, NDUFA5, EIF1AY, ROR1, RPS28, SOCS2-AS1, CMBL, ENSG00000280325, UBE2D4, EXTL2,
AP001267.2, DRC3, RN7SKP92, LINC01692, MT1E, ENSG00000267475, STAG3L5P, RAB26, ARFIP1, AC009163.7, ADAMTS14, GSTO1, CUL5, FKBP8, SLC36A1, CDON, ZNF250, LOC105375924, RHOH, CYREN, FBXO48, MPP3, C21orf58, P4HA2, MNS1,
CABLES1, ENSG00000255517, CDC25C, AP5Z1, ENSG00000253695, AL138831.1, BICRAL, ATE1, ROBO4, CCNL1, GFM1, PEF1, LRPAP1, RARS2, CACTIN, LRRC75B, IRF2BPL, FXYD3, SERINC2, PDCD2, ZNF696, SLC71A2, PITPNC1, C17orf67, PRDX4,
MTUS1, PRR5, COA7, ENSG00000227205, EDARADD, CMIP, CUX1, ALDH4A1, CFLAR-AS1, LOC105371773, MTHFSD, RRBP1, CYFIP2, ENSG00000233203, SOCS2, MON2, ENSG00000254638, AC092155.1, TRAPPC14, PUDP, MBD1, TFCP2, AC009495.3, FAS, ENSG00000251405,
KRTAP5-AS1, RREB1, DAPK1, ALG1L9P, CPE, CPOX, AC021016.3, FOXL1, AP000943.1, LPAR1, AC022509.4, GUCD1, IDS, POT1, NSL1, CRLS1, CORO1C, ZNF461, LRRC71, KHK, LHPP, UNC13A, AC005609.4, CDCA5, MRPS15,
ENSG00000279444, DNAJC2, LOC105377134, SIGMAR1, CREB1, PLAGL2, FBXL14, FPGS, SAMTOR, MCPH1, ENSG00000280530, TNS1, PLK2, TEP1, KLHL24, LINC02331, ENSG00000186184, FIBP, TFIP11, PCOLCE2, LINC02126, NECAB1, TMEM182, NFYC, TBC1D16,
H3C4, BAZ1A, FRMD4B, ENSG00000231113, KCNMB4, AL450468.2, PSD2-AS1, LOC124904642, RETSAT, ENSG00000205794, FGF18, WHR1, GLA, IFT70A, LINC00528, YWHAEP7, EBPL, CASP7, ARPC1B, ENSG00000228201, MIR4757, CDK20, L2HGDH, SDK1, SLC12A1,
GJB1, POP4, ENSG00000279901, SOX9-AS1, RIPK4, CSGALNACT1-AS1, AL139130.1, LOC102723834, LIPT2, RXRB, ENSG00000260285, VSIG10, ENSG00000280040, PTCD1, SNHG32, MRPS10, ENSG00000225216, COMMD10, ENSG00000251450, ENSG00000260420, CSTPP1, SENP2, GTF2H2C, CLCN5, PHC3,
TAF6, IRAK4, ATP1A1-AS1, ENSG00000267986, PMS2CL, C17orf75, ENSG00000231304, TRAPPC2B, SFI1, TAFAZZIN, PPP1R9B, QDPR, SMC5, PNKD, HISLA, MICB, FGD5-AS1, HCG18, MIR548AL, WDR12, ENSG00000258674, NFXL1, MDGA2, C9, RHOC,
MCM3AP-AS1, MIR3678, ENSG00000260093, MAK, SLC39A14, SYNPO2, CBFB, GUCY1B1, HTR7P1, ZMYND19, DCXR, ZNF584, MIR4795, EFCAB13, SELL, JRK, MRLN, ENSG00000253799, NUDT8, MANF, CMTM2, ENSG00000233038, RNF24, MYG1, ENSG00000273167,
NOL7, ZMPSTE24, ENSG00000279584, CPA4, RPS27, CRACR2B, UAP1, ANGPTL2, ZNF488, TMED7-TICAM2, ELP2, EVA1A, USP11, AC079949.2, ZNF385C, FOSL1, RGS6, CAND1, FAT1, TMEM102, ZBBX, PRH1-PRR4, C16orf86, B4GALT1-AS1, ATP10A,
JARID2, ENSG00000233720, AC068473.5, ADNP-AS1, PTGES3L-AARSD1, RC3H1, DHX36, ABRAXAS2, PGM5P3-AS1, DNAAF5, DTWD1, HAS2, EPCAM, RAD21, FAM91A1, PGM3, ZNF34, ZBED6, METTL14-DT, DFFB, CPEB3, ZNF281, KLC1, PDLIM2, DDOST,
HPN, MT1X, AL049775.2, NUFIP2, YES1, ISCA2, ENSG00000258503, AL158151.3, NOX5, RNF44, ELOA, UBE3A, AP4M1, VTA1, ENSG00000259522, RNU2-37P, ZER1, SENP6, RGS7, XRCC5, ARRB2, AXIN2, TVP23C, TMEM129, TROAP,
HEATR5A-DT, AC090912.1, CHRNB2, WTIP, NKAPP1, ZFYVE19, THBS1, ALKBH8, GPX7, BOC, QRICH1, ENSG00000261242, P3H2, JAZF1, DGKA, CCDC136, PPP1CB, PLK3, PLEKHO1, EVC, AC002310.2, PANK1, OARD1, SEC23A-AS1, AC003101.2,
KAZN, TMTC1, UBE2S, DZIP1L, CA11, SCARNA16, ESYT1, ENSG00000258777, TRABD, ACOT7, ENSG00000272822, YWHAH, ENSG00000242198, TMEM203, KCNJ3, PARP11, RPL7L1P8, DBI, LOC124900562, ENSG00000277830, SCYL3, MIR6892, UNC79, ENSG00000267740, CTU1,
ZNF519, LOC124900372, BRCA2, NUFIP1, MC5R, CCT6P1, RPS10, KIF26B, PAIP2, MIR6860, ANGEL2, MAP2K1, IMMP2L, ENSG00000280987, LPAR5, RTN4IP1, AL354707.1, COL8A1, PIM1, CYP1B1, MIF4GD, ETFA, VCF1, USP15, ZNG1E,
POP5, ENSG00000272734, GBX2-AS1, HOXB5, DOCK7, FAH, SNX27, RN7SKP241, SETMAR, PAIP2B, ENSG00000232874, FOXF2, NDUFS4, AMOTL2, TBL2, MIR5700, RBM39, ENSG00000248101, NSMCE3, LOC105373888, RPL34-DT, ENSG00000277112, ECI1, SLC71A3P, LENG9,
PDCL2, CALD1, LLPH, MIR1538, THAP9-AS1, DKK2, WTAP, ENSG00000223768, DDX41, CDK5RAP3, LRRC42, ZBTB17, CENPN, RAB17, ZNF428, ENSG00000235790, LIAT1, GSTO2, RPL38, GRN, CDK13, RUNX1T1, EZH2, PRPSAP1, AHCYL2,
RNVU1-28, ZBTB42, CYB561D2, EMC3, MAD2L1, LINC03126, MIER2, RNF167, ZNF136, ENSG00000175170, EIF1B, AGBL2, PSMD3, COMMD6, SHKBP1, RCCD1, C16orf95-DT, ANXA2, MYO1B-AS1, DANCR, PSMA3-AS1, RANBP17, C3orf38, RPL36P1, EFHC1,
PCDHB9, TTI2, SHROOM1, NANP, ENSG00000217718, ESF1, SEL1L, SERHL2, TRIM26, MIDEAS-AS1, DNMT3B, ZNF8-DT, ATIC, FBXW7, COX7C, RUSC1, DCUN1D5, ENSG00000272931, PSMD7, PTOV1, UBE2O, EIF2B4, AL357314.1, PSMD1, ENSG00000267552,
GMFB, LOC105372143, LOC105371430, ING5, NUP160, ENSG00000270344, NRSN2-AS1, IPO13, CCDC163, MIR4695, AC103724.3, DRAP1, ENSG00000267742, SKA1, PAXIP1, SLC18B1, TEKT1, DCXR-DT, IFFO2, RBPMS, SGK3, NDUFB9, AC068418.1, LYVE1, ZNF69,
USP14, AC018521.3, SAMD11, AC068112.1, LINC01730, NUP54, ENSG00000224093, GGCX, VPS11, B3GNT2, ENSG00000248461, ENSG00000269038, MFNG, AL034349.1, PRKAA1, ENSG00000270090, ENSG00000262772, MTRF1, TTC31, CRMP1, MAP4K2, FAM151B-DT, LOC101929566, TNRC6C, AC010271.2,
ENSG00000279526, MDFIC, SAV1, ARIH1, KIFBP, GIT1, SEMA3A, AC093752.2, TTC6, BSDC1, MBOAT2, SNHG3, AGO3, FBLN7, NCAPH, ZNF318, MRPL15, PAXIP1-DT, PRR29, BLTP1, BDH1, UNC5B, STAT2, VILL, ST7-OT4,
ENSG00000240708, UPF1, ANKHD1-EIF4EBP3, KIAA1614, ZFAND3-DT, CFAP91, MRPL34, CLSTN1, AC008438.2, FJX1, ENSG00000244371, KRT8, TAF1, C1orf220, TSPAN10, ZNRF3, APP, ACCS, CIB1, ENSG00000228903, SH3D19, RRP9, KDM2B, PRR7, ENSG00000273179,
PER1, ENSG00000272657, PEMT, DLG4, TRAPPC11, ZFP42, FADS1, ENSG00000244627, CLINT1, NAMPT-AS1, ENSG00000228175, RAD51AP1, TPST1, SPTSSA, ZMIZ1-AS1, SNORD17, MCM3AP, RO60, ENSG00000263934, ZSCAN22, AGPS, PELP1, FIRRM, LRRC8B, BORCS7,
PELO-AS1, CCDC62, ZKSCAN1, VCF2, RPLP0, SLC44A3-AS1, CTSZ, CRTC3-AS1, PARP3, PRR13, TOM1L2, ALAD, DHX40, POM121C, POPDC1-AS1, LTBP3, CXXC5-AS1, ENSG00000227376, RUFY4, MECOM, PSAT1, PTK2B, KIF3A, JAM3, AL589642.2,
ENSG00000278404, ENSG00000203804, RIMS3, ENSG00000271340, EIPR1, DMGDH, SGTA, STX8, AC084871.1, HSD17B6, PITHD1, ANP32A, PPP1R3B, MRPS30-DT, BANF1, MBNL3, XNDC1N, GIT2, AL162386.2, ARL4D, DLC1, ENSG00000276386, ACTN1-DT, BTBD1, AC009126.1,
ICE1, SYP, GPC1-AS1, ENSG00000231294, ERG28, DAB2IP, STMN3, AL008635.1, KIF11, EIF4EBP2, TMEM214, DNER, CHEK2, BSCL2, SZRD1, ENSG00000271741, AL360270.3, NEURL2, ARSF, MORC4, FILNC1, DHX35, ANPEP, TRIM27, JTB-DT,
UTP14A, ZFYVE1, PMVK, AC121338.1, DSCR9, HEBP1, SPATS2L, HSPB1, ARHGEF12, C8orf33, NCAPD3, OPTN, MYCBP2, LMNB1-DT, AC092265.1, APOLD1, TM9SF4, ALDH1L1, ABHD4, SCHIP1, EFEMP2, TMEM114, MMUT, TXNDC16, AL160313.1,
UPRT, AC004069.1, PHETA2, FAF1, SSTR5, NOD2, ENSG00000263682, JMJD6, AL512288.1, GASK1B-AS1, ACTR8, TWSG1, AIFM2, ANKH, SLC13A4, SMIM24, VCPKMT, ALDH5A1, UCHL5, RAD54B, ENSG00000228065, MIR4754, ENSG00000280671, C6orf52, MIR4734,
DMTF1-AS1, ANKRA2, GYPC, ZBED5, SLC52A3, SPTBN4, POLG-DT, FKTN-AS1, ZNF620, NREP, LIMK1, TMC4, ENSG00000230157, ADPRS, AC055811.3, LINC02971, FHL1, TMED9, TRIM45, FTCD, PPP1R3F, LOC101927702, PITX1-AS1, CFL1, AP1S1,
CACNA1H, ENSG00000259579, AC068831.6, CPNE7, MAGOH, TAB1, NBPF9, ALG3, EWSR1, ALDH7A1, ENSG00000260209, RSRP1, HROB, EOLA1, THUMPD1, KCTD12, TVP23C-CDRT4, APEH, APH1A, PIANP, ERMARD, PEX2, PSMC6, ENSG00000229276, PLEKHA7,
ANKRD12, EPB41L5, COXFA4, UBXN8, CASKIN2, OGFOD1, ZNF580, PSMB9, EFEMP1, PRR11, EOLA2, DEPP1, CAPN15, ENSG00000235237, GSTK1, SLC7A5, ZFP69, TLE6, CILK1, PLSCR3, ENSG00000227438, ENSG00000257800, TMEM205, PELI1, DDX49,
PXDN, SACK1B, ENSG00000229590, IL34, POMT1, LGALS1, PLCXD3, SNHG33, NME1, TXNRD1, AP001412.1, PTK2, ENSG00000251593, NRGN, ENSG00000245552, VPS13A, GTPBP1, ZFHX3, ENSG00000273908, TECR, AKR1B1, ENSG00000274915, RBM27, KATNB1, PARP10,
RPL13P5, ENSG00000271361, ENSG00000225880, ALOX5, ACER2, LRRC37A3, MXRA8, ENSG00000267737, PDHA1, NKD1, APOBEC3C, PRICKLE2-AS3, LINC02777, GEMIN2, PRMT5, DYNC1I2, PEX5, ADPGK, UGT2A3, RAD9A, ENSG00000212978, PAH, AL121761.1, ABHD17B, PJA1,
METTL1, MBNL1, GPALPP1, PRPF6, AC084018.1, HEY1, ENSG00000254779, LRRC34, AC010504.1, ARHGAP5, SNORA73A, GOSR1, ZNF529-AS1, HDAC4-AS1, MYL12B, TRAPPC5, MCM2, STRAP, ACO2, PAPOLA, PARS2, CTXN2, PGGT1B, ENSG00000257433, ARFRP1,
PIKFYVE, VHL, SPMIP6, ENSG00000258168, KMT5A, PIK3CD-AS2, ENSG00000141979, ENSG00000272145, STK11, BTRC, DBF4, MOSMO, PTPN12, ASTE1, TTC28-AS1, DEDD2, PLEKHG2, PCNA, ISOC2, EHBP1L1, ENSG00000206417, TMEM79, VPS37D, SEC23B, TCF7L2,
SPAG9, BRD4, TP53I11, JMY, DAD1, FEM1A, DDHD1, ZNF33A, BMP3, DESI2, RALGPS2, GOSR2, AFG3L1P, ZNF816-ZNF321P, ENSG00000258774, AP5M1, COQ8B, MGRN1, MIR378D2HG, MEPCE, ENSG00000272916, INTS6-AS1, HOTAIRM1, ENSG00000251079, CENPF,
PLAUR, PMFBP1, SOCS7, ZNRF1, UBE2Q2P1, NCBP3, ESAM, LRCH1, KRT7, TMEM138, USP19, ARMC3, AC010336.1, SNHG10, GABRB3, NIP7, AC092807.3, ENSG00000283228, CCDC142, UBA2, GNPDA1, AL162497.1, AC093484.2, ENSG00000268510, ENSG00000276805,
METTL15, CD300LG, SDHAF2, MTHFD1, SOCS3, PORCN-DT, NOC4L, CTDSP2, SH3TC2, PTPN13, PPIE, RND2, STYK1, DUSP6, OGDHL, ZNF449, ECD, SRSF4, APOBEC1, PARM1, POLR2I, ENSG00000151067, TACR1-AS1, ATP5MC1, ENSG00000272721,
ENSG00000120709, MCUB, YIF1B, RWDD4, TRMT9B, CIZ1, NBEAL2, CPEB2, SNX7, SPTLC1, IMMT, URB2, RICTOR, AC008735.2, SECISBP2, KPTN, TMEM234, ENSG00000279257, BHLHA15, CDK5, OSBP, ENSG00000258101, LOC124904890, TDRKH, GFER,
ENSG00000227110, INO80D, AC005332.1, SHARPIN, SELENOP, ENSG00000254635, DPH7, ENSG00000259164, TCAIM, SNORD48, TMPOP2, TBC1D2B, CD63, UGP2, AC078850.2, DUS3L, ENSG00000258311, MAP3K9, HS1BP3-IT1, TRAJ7, CKS1B, JTB, MRTFB, SNRPC, PARP14,
THYN1, RBMXL2, RAB11B, PPATP1, AHSA1, MIR4531, PKDCC, KCMF1, NCAPG2, CBX3P2, CFAP96, AC026471.1, TSPAN17, ZNF490, VPS13C, ENSG00000273049, TJP1, KLF11, KPNA1, RPUSD4, TRAF2, SLC30A7, COMMD5, CLEC2D, COPG1

Factor: ETV5 (ETS variant transcription factor 5)
